Organism: Mus musculus
Source: miEAA, miRPathDB GO Cellular component mature

microRNAs (1):
mmu-miR-615-5p

microRNA set: lysosome
